Organism: Danio rerio
Source: Gene Ontology annotations
Aspect: molecular function
Evidence codes: IBA biological aspect of ancestor

Genes annotated directly (1):
- ptpmt1: enables, IBA

GO term: phosphatidylinositol-5-phosphate phosphatase activity
Catalysis of the reaction: a 1,2-diacyl-sn-glycero-3-phospho-(1D-myo-inositol-5-phosphate) + H2O = a 1,2-diacyl-sn-glycero-3-phospho-(1D-myo-inositol) + phosphate.
Identifier: GO:0102091
Synonyms: phosphatidylinositol-5-phosphate 5-phosphatase activity
Parent terms: is a phosphatidylinositol phosphate 5-phosphatase activity; is a phosphatidylinositol monophosphate phosphatase activity
